Organism: Arabidopsis thaliana
Source: UniBind robust binding sites (part 2 of 2)
Method: ChIP-seq peaks with a well-placed motif match, within 1000 bases of a transcription start site

Genes with a site, most supported first, continued:
AT2G21820, AT2G21830, RAB7A, SKIP6, AT2G21960, SVP, MIR405a, IAA8, NAI1, AT2G07850, bZIP6, AT2G22880, AT2G22900, SCPL11, SNG1, AT2G23118, NRAMP3, MYB70, WRKY15, AT2G23690, AT2G23755, LYK4, AT2G23790, ASG1, HHP3,
AT2G24240, AT2G24780, COL3, AT2G25200, AT2G25125, AT2G25215, AT2G25260, AT2G25482, AT2G25530, DBP1, AT2G25625, AT2G25690, ATCTH, AT2G25964, ftsh4, HSFA2, PEX10, AT2G26355, HO2, PID2, AT2G26730, AT2G27080, AT2G27180, AT2G27360, AT2G27500,
AT2G27660, GLYI8, ALB3, CYP710A3, AT2G28870, CXIP4, AT2G28920, AT2G29065, TUB7, ENOC, AT2G29620, AT2G29628, THIC, AT2G29735, UGT71C2, AT2G29970, AT2G30020, AT2G30100, WRKY25, LBD13, C4H, RPT2, AT2G30766, AT2G30840, AT2G30850,
GSTF10, SKdZeta, AT2G30984, AT2G30985, AT2G30990, AT2G31090, AT2G31130, AT2G08435, AT2G31390, TEJ, SOBIR1, AT2G31940, AT2G31945, AT2G32020, AP4.3A, AGO6, COP1, ATP3, RLP26, SAR1, RALFL18, AT2G08560, AT2G33280, BUBR1, AT2G33685,
AT2G33690, PP2CG1, AT2G08645, AT2G34010, AT2G34110, AT2G08650, AT2G34080, AT2G34170, AT2G34315, CYP710A1, CCP1, AT2G34590, AT2G34610, NF-YA4, AT2G34730, AT2G35070, AT2G08735, BRXL1, AT2G35605, FEI2, MOR1, AT2G08750, AT2G35680, ACX5, PGSIP7,
AT2G35730, scpl28, AT2G35910, PUB23, BLH1, AT2G35970, AT2G36026, AT2G36030, AT2G08780, AT2G36220, AT2G36280, AT2G36320, AT2G36350, AT2G08790, AT2G08795, AT2G36470, AT2G36580, AT2G36770, MAT3, AT2G36885, AT2G36920, AT2G08845, TKI1, TRFL8, AT2G37125,
AT2G37130, AT2G08860, TTG2, ZAT11, AT2G37520, AT2G37530, AS1, AT2G37650, AT2G37750, AKR4C8, AT2G37975, AT2G38000, AT2G38025, AT2G38030, CAC3, AUX1, AT2G38180, AT2G38410, AT2G38420, AT2G38465, CIPK22, AT2G08975, AT2G38646, MVD1, ANNAT3,
HTA8, AT2G38820, AT2G39170, AT2G09010, MIR160a, ATATH8, MLO12, EXO70H2, AT2G39420, BIK1, AT2G09060, AT2G09065, RCA, MIR8121, CYT1, AT2G39805, HOS1, AT2G39870, ISA1, AT2G09110, ELF4, PP2C5, FER4, AT2G40310, AT2G40800,
AT2G40820, RHC1A, ERS1, AT2G09210, AT2G41020, AT2G09220, TCH3, AT2G41105, AT2G41150, SIB2, AT2G41190, AT2G41200, BHLH100, AT2G09255, WIH2, ERD15, AT2G41550, ACA4, AT2G09285, TFIIB, ABCA1, AT2G41705, AT2G09305, AT2G41710, AT2G41770,
AT2G41780, AT2G41830, PGAZAT, AT2G41990, AT2G42030, AT2G09335, AT2G42290, AT2G42300, AT2G42340, AT2G42350, AT2G42425, LBD16, AT2G42480, AT2G42770, AT2G42780, CSY3, MPK20, NAC042, AT2G43120, AT2G43140, AT2G43270, AT2G43280, AT2G43540, AT2G43550, AT2G43590,
AT2G43700, SSI2, AT2G09500, AT2G43780, MPK6, AT2G43890, HOL1, MLO15, AT2G44280, AT2G44360, BGLU17, AT2G09530, AT2G44500, AT2G44730, AT2G44735, CYCP4;1, AT2G44940, AT2G45100, EXPB4, HAM1, ATG8E, AT2G45180, AT2G45290, AT2G45300, AT2G09605,
AT2G45360, BEN1, AT2G09630, DHDPS2, AT2G45460, FLA8, GRF9, AT2G45590, TCP9, AT2G45720, AT2G45730, PEX11D, BAP2, BAM7, ROPGEF4, AT2G46000, BRM, UBC6, AT2G46060, AT2G46290, AT2G46300, AGP16, AT2G09725, AT2G46520, AT2G46535,
DAG2, AT2G46640, MIR166a, AT2G09750, AT2G09755, CRK3, AT2G46735, GulLO5, AT2G46765, ZAT, CCA1, NGA1, AT2G09765, AT2G09780, ABCB4, AT2G47010, MIR408, SDR5, AT2G47150, GolS1, AT2G47210, UPB1, UNE5, AT2G09935, AT2G47560,
RFI2, GSTF8, ALG3, TSPO, AT2G47790, Tic20-II, AT2G47844, AT2G47850, AGP26, AT2G47935, AT2G48000, RKF3, HYP1, AT3G01190, AT3G01202, AT3G01310, AT3G01005, AT3G01360, CFM2, AT3G01490, PPT2, AT3G01560, AT3G01690, AT3G01750, AT3G01760,
AT3G01055, AT3G01820, AT3G01830, AT3G01850, AT3G01860, CYP94B2, WRKY45, AT3G01980, ACR6, AT3G01075, AT3G02120, AT3G01095, LNG2, AT3G02315, AT3G02320, ICME-LIKE2, SAMDC, LBD41, AT3G02715, DJ1D, IPP2, AT3G02790, PFA-DSP3, GASA5, AT3G02890,
AT3G02910, CSLD3, LCAT3, AT3G03320, AT3G03460, AT3G03680, AT3G03845, AT3G03847, SAUR26, AT3G04000, NAC047, WRKY39, NEK2, AT3G04860, GID1A, AT3G05160, RLP31, ALY2, AT3G05500, AT3G05540, AT3G05545, PLDP2, U1.7, AIF1, AT3G01775,
AT3G05835, ATSK12, AT3G05937, NIP7;1, AT3G06105, MKP2, A/N-InvC, SFR2, AT3G06590, AT3G06670, AT3G06750, AT3G01895, AT3G06780, BRCC36B, AT3G06840, BCE2, MFP2, AT3G06868, AT3G06870, AT3G06895, U4.2, AT3G07010, SGT, AT3G07025, AT3G07255,
AT3G07260, AIR12, AT3G07460, AT3G07570, COL9, AT3G07760, AT3G02055, SCN1, AT3G08570, AT3G08670, AT3G08680, S6K2, ATSIK, LHCB4.2, AT3G08960, ATERDJ3A, AT3G09000, AT3G02135, PYK10, AT3G09280, MT2A, PAH1, AT3G09570, AT3G09595, RVE8,
AT3G09720, AT3G09730, PIP5K9, AT3G10015, AT3G10260, NAC053, AT3G10760, AT3G10815, AT3G10820, AT3G10915, MSD1, AT3G10930, SAG20, TBL32, ENGase85B, AT3G11580, AT3G11590, FLA18, AT3G11760, AT3G11770, AT3G11780, AT3G11800, SYP121, AT3G11825, PUB24,
ANT1, UBP13, AT3G11930, AT3G12100, ACT11, scpl16, SCPL15, TGA6, RBR1, AT3G12290, CYSB, AT3G12502, HCHIB, DRT100, emb2742, MYB10, AT3G12977, AT3G13000, AT3G13040, AT3G13403, AT3G13430, AT3G02695, AT3G13432, AT3G13480, AT3G13510,
FUS9, LDL2, AT3G13760, AT3G02775, U6-26, AT3G13857, RHD3, AT3G13880, AT3G13910, AT3G02825, NF-YA6, AT3G14200, AT3G14240, FAB1B, AT3G14360, AT3G14430, NCED3, GGPS3, NTMC2T6.2, AT3G14595, CYP72A8, CYP72A11, AT3G14750, AT3G14760, AT3G02995,
SWEET2, AT3G14840, AT3G14870, DJ1A, AT3G15350, AT3G15470, NAC2, AT3G15520, AT3G15530, AT3G15630, AT3G15635, AT3G15810, NAI2, PDX1.2, PSAH-1, AT3G16160, AAE13, AT3G16210, AT3G16350, AT3G03295, PAB6, NSP1, JAL31, JR1, MPPalpha,
AT3G03335, AT3G16560, AAE7, AT3G16990, UBC32, AT3G03425, AT3G03435, AT3G03445, AT3G17100, AT3G17120, AT3G17250, AT3G03475, MTO3, AT3G17400, AT3G17770, AT3G17780, PAP17, XPL1, HON4, AT3G03635, AT3G18170, AT3G18250, BTS, AT3G03685, AT3G03695,
AT3G18773, AT3G18840, VRN1, AT3G19030, AT3G19100, PUB25, AT3G19540, AT3G19790, AT3G19800, AT3G03905, NTMC2T5.2, PRP40C, AT3G03925, AT3G19895, AT3G19970, AT3G20015, CYP705A22, AT3G20340, AT3G20350, CPK9, DDL, AT3G20555, NDR1, AT3G20710, AT3G20720,
GLTP3, AT3G21320, AT3G21620, AT3G21670, AT3G04145, AT3G21710, AT3G22100, IQD5, POP2, AT3G22250, AT3G22440, AT3G22570, AT3G04305, AT3G04315, ELIP1, AT3G22845, AT3G04325, AT3G22970, AT3G04365, ETR2, ESE1, TDR1, MYB15, FIB4, EDA6,
AT3G23480, CYN, AT3G23690, GFAT, AT3G24190, NCED6, HSFC1, AT3G04785, AT3G24670, AT3G24715, AT3G24840, AT3G24929, AT3G25030, AGC2-1, AT3G25400, AT3G25410, AFH1, AAPT2, AT3G25597, RTFL16, AOC3, AT3G25795, AT3G25870, AT3G25880, NIMIN-2,
CLE27, AT3G26395, EIF4B1, AT3G05055, TIP2, NUDX13, CCL, MEF14, AT3G26890, AT3G26910, AT3G26935, GTE8, AT3G27330, AT3G27350, AT3G27416, AT3G27420, AT3G27880, AT3G05375, AT3G28193, AT3G28200, AT3G28430, AT3G28695, AT3G28700, CYP81D11, PRE5,
MYB30, SDR4, AT3G30390, DAYSLEEPER, AT3G43960, AT3G44100, NEK6, CAF1a, NIT3, AT3G44326, AT3G44380, SETH2, AT3G45230, AT3G45310, AT3G45530, DOF6, AT3G45730, PHOT1, AT3G45820, AT3G45830, AT3G46280, HERK1, SOS5, TIM9, TRFL1,
AT3G46600, MIR5651, AT3G46630, PCL1, AT3G46690, AT3G46700, AT3G46810, AT3G46920, AT3G46930, AT3G07635, AT3G47090, AT3G47100, AT3G07655, AT3G07665, AT3G47370, AT3G07765, LHCA4, AT3G07775, AT3G47540, AT3G47550, AT3G47800, AT3G47830, ALDH2B4, SUO, AT3G48070,
RR5, AT3G48275, PIMT1, AT3G07945, AT3G48390, AT3G48515, AT3G48790, AT3G48980, AAE3, PRXCA, AT3G49115, LSU3, ATG13, DIN11, AT3G49810, AT3G49820, WIH3, ARLA1C, AT3G49970, MYB77, CEJ1, AT3G50270, AT3G50290, AT3G50400, DWF4,
AT3G50665, AT3G50690, AT3G50780, AT3G08165, PSBO2, AT3G50845, AT3G50850, AT3G50860, MNP, HB28, BCS1, LTI30, XERO1, AT3G51090, AT3G51150, AT3G51210, AT3G51350, AT3G08190, AT3G51360, AT3G51410, AT3G51530, AT3G51540, AT3G51660, AT3G51730, AT3G51890,
SULTR3;1, AT3G51980, AT3G51990, AT3G52075, AT3G52110, GR1, ABCG27, AT3G52330, SPP2, AT3G52460, AT3G52500, AT3G52520, PAP20, AT3G52830, AT3G08330, UGT73D1, AT3G53170, NodGS, MYB27, UMAMIT6, RIP3, AT3G53360, AT3G08345, ABCG37, PPa4,
AT3G53670, CHX20, AT3G53930, HCEF1, AT3G54100, PUMP1, SRS6, AT3G54460, FBL17, AT3G54680, BME3, AT3G54880, SMZ, AT3G55140, EXO70H1, AT3G08455, AT3G08465, AT3G55430, TPI, AT3G08515, AT3G55520, AT3G08585, AT3G55735, EPC1, LAF3,
U5.1b, AT3G55960, SZF1, CSLA14, FER3, AT3G56160, CAN, AT3G56200, AT3G56290, AT3G56300, AT3G56370, SIB1, AT3G08745, AT3G08755, AT3G56880, bHLH39, AT3G57020, AT3G08815, AT3G08825, ARR9, AT3G08835, AT3G57070, AGL16, AT3G57380, AT3G08905,
AT3G57450, AT3G57470, CPK32, AT3G57540, AT3G57630, AT3G57880, AT3G09025, AT3G58640, AT3G09145, WRKY69, AT3G58730, CSY2, AT3G58760, PMD1, AT3G59020, PAO3, AT3G09185, PIL6, AT3G59110, AT3G59210, PRN, AT3G59730, AT3G59765, AT3G59850, AT3G60090,
AT3G09355, AT3G60110, BGLU16, AT3G60150, ATL4, AT3G60320, AT3G60380, SHOT1, AHL18, AT3G09495, FLA10, AT3G60910, AT3G60960, MIR1888b, CYP76C7, NTMC2T4, PP2-A13, PEX11E, AT3G61080, AT3G61410, BRH1, AT3G61545, AT3G61550, SLD1, AT3G61610,
RRP41, CRF6, AT3G61670, AT3G61690, SDG14, AT3G61750, AT3G61755, ARF18, AT3G62070, AT3G62080, IAA30, ABCB21, AT3G62270, ATERDJ3B, GATL7, AT3G62735, BGLU7, AT3G09875, AUD1, AT3G62940, TIR1, EDL3, AT3G63070, AT3G63093, MIRO2,
TKL, RRF, PLP9, AT3G63340, AT-HSFA7B, AT3G63380, AT3G63445, AT3G63460, scpl40, MEE44, EDA34, AT4G00163, AT4G00200, AT4G00300, EDA8, AT4G03555, AT4G03575, AT4G03585, BAM2, KEA2, FRI, BSK3, SK32, PYL7, AT4G03845,
CPL3, ADNT1, GBF2, AT4G01130, AT4G01210, AT4G01330, AT4G01350, ARV2, WRKY47, AT4G01780, KCO5, AT4G01860, AT4G01865, AT4G01870, AT4G01960, STP7, AT4G02055, PRL, AT4G02100, SUS3, AT4G04085, AT4G02360, AT4G02410, TOC159, AT4G02760,
PSAD-1, UBQ14, AT4G04335, AT4G04355, AT4G02940, MIR826a, AT4G03040, MIR826b, SYP123, AT4G04505, AT4G03340, AT4G04535, DFL2, AT4G03420, PUX4, WRKY42, AT4G04630, AT4G04690, AT4G04750, AT4G04965, AT4G04960, GSL1, NDB2, UBQ11, AT4G05435,
AT4G09170, AT4G09420, AT4G09530, AT4G09965, AT4G09970, AT4G05765, AT4G10820, AT4G10930, UGE5, NDPK3, BTI2, AT4G11560, AT4G11570, GPX6, HMGS, AT4G11870, AT4G12115, AT4G12270, AT4G12840, AT4G12850, AT4G13130, AT4G13180, AT4G13330, AT4G06065, IIL1,
AT4G13820, J20, HOG1, SBP1, PAKRP1, AT4G14310, AT4G14315, AT4G14350, AT4G14420, AT4G14490, AT4G14500, IAA14, AO1, TUA6, MAPR4, AT4G14990, CCT2, ABCG30, ABCG43, CYP702A3, CLA1, MO1, AT4G16105, AT4G16146, AT4G16162,
AT4G16180, AT4G16190, PHYD, OPT3, RGF6, ATG8F, AT4G16640, U1.11p, AT4G16650, AT4G16670, TPS03, ACX1, AT4G17280, NS1, ERF-1, AT4G17610, AT4G17612, CBL1, AT4G17720, SYP23, AT4G17765, AT4G17940, SSP4b, AT4G18150, KCO6,
WRKY28, GOX3, DEG5, AT4G06795, AT4G18422, AT4G18450, AT4G18540, CIPK12, RLP51, AT4G06855, AT4G18900, NIP1;2, AT4G18950, AtS40-3, ERD3, AT4G19220, CYP707A1, AT4G19460, AT4G19670, AT4G19860, AT4G20040, AT4G20362, CML42, AT4G20830, AT4G20860,
AAT1, AT4G21215, CRK27, AT4G21240, B70, B120, MSRB8, AT4G21903, AT4G21930, WRKY31, AT4G22240, AT4G22250, ORP2A, AT4G22560, AT4G22610, MYB85, LDOX, PGR5-LIKE A, NYE1, PYR4, AT4G23000, AT4G23050, IQD22, GSH1, U1.2,
AT4G23420, AIRP1, AT4G23460, AT4G23470, AT4G23490, WRKY29, AT4G23620, CHX17, AT4G07180, AT4G07185, CRF2, NdhS, AT4G23895, UGE2, NLP7, ALL1, AT4G24090, AT4G24100, AT4G24110, AT4G07245, YSL1, GRF8, SHD, AT4G07250, WRKY7,
EMB140, AT4G24275, cpHsc70-1, AT4G24310, AT4G07260, AT4G24370, AT4G24380, AFB4, CIPK8, AT4G24565, DIC2, PGI1, RBP31, ECIP1, AT4G24920, AT4G24970, AT4G25030, AT4G25090, PMSR4, OLEO1, AT4G07345, AT4G25160, SHB1, TBL18, CBF1,
RS40, SLK1, AT4G25670, AT4G25680, AT4G25690, NFU3, PIRL8, RPS2, BGAL12, CPSUFE, UKL4, AT4G26940, ACO2, AT4G27250, AT4G27270, AT4G27280, AT4G27290, AT4G27415, CIP7, PORB, AT4G27450, RMA3, AT4G07845, PPI1, AT4G07865,
AT4G27510, AT4G27657, AT4G27720, MIR828, ACBP2, AT4G07905, BGLU9, AT4G27870, MTM1, UBC9, AT4G28085, AT4G28088, AT4G28330, HAE, CKL6, AT4G28940, AT4G29020, AT4G08065, NAC075, AT4G29440, AT4G08195, AT4G29690, CKX4, PRHA, AT4G30097,
AT4G30100, VEL1, AT4G30240, XTH24, XTH18, XTH19, DGK7, AT4G30350, AT4G30370, AT4G30380, GAE1, AT4G30620, AT4G30630, AT4G08305, AT4G30650, AT4G30660, scpl29, UBP24, AT4G30900, SIP3, AT4G08415, AT4G31140, AT4G31270, AT4G31280, AT4G31290,
WIN2, DBR1, MGD1, AT4G32105, VAMP711, AT4G32160, PANK2, AT4G32190, AT4G32290, AT4G32340, SHS1, AT4G32440, LUG, AT4G32750, AT4G32760, CCD8, AT4G32930, GAMMA-VPE, AT4G33040, AT4G33080, AT4G33120, AT4G33150, AT4G33170, AT4G33180, SLOMO,
PME44, AT4G08775, FAB1A, AT4G08785, ADR1-L1, BAK1, AT4G33440, AT4G33467, AT4G33490, AT4G08815, AT4G33660, AT4G33666, AT4G33770, AT4G33905, AT4G33960, AT4G33980, AT4G33985, MBR2, CCoAOMT1, PAB2, AT4G34180, AT4G34270, AT4G34280, HDR, AT4G34360,
CAP1, SQS2, ASE2, AT4G34750, AT4G34770, A/N-InvB, AT4G34920, AT4G09065, AT4G09075, AT4G09085, PIP3, AT4G35110, HCF244, AT4G09145, TMT2, AT4G35380, AT4G35500, AT4G09185, AT4G09195, DAW1, NTL9, AT4G35610, AT4G09235, AT4G35670, AT4G35750,
LTO1, SEN1, FBS4, AT4G35985, AT4G35987, SAUR9, AT4G36140, AT4G36150, NAC076, AT4G09265, GATA7, AT4G36245, AT4G09315, LCB1, AT4G36520, AT4G36600, PMT6, AT4G36700, AT4G09375, GBF1, RCE1, GGPS1, IRX14, RAP2.10, AT4G36945,
AT4G36970, ACD2, PLP5, AT4G37180, AT4G37240, MYB73, CYP81D5, CYP81D4, CYP81D3, AGP18, SRFR1, AT4G09515, ACA2, AT4G37700, AT4G09635, AT4G37710, PCK1, AT4G38060, AT4G38140, AT4G38350, LAZ1, AT4G38380, RHS17, EXLA2, AT4G38401,
AT4G38405, AT4G38410, AT4G38545, AT4G38550, AT4G38660, AT4G38670, AT4G38700, AT4G38730, ROC1, AT4G38905, AT4G38932, AT4G38940, AT4G38950, EDS5, AT4G39040, BZS1, VHA-A3, CCR1, AT4G39420, CYP96A9, CYP96A12, AT4G39630, GGT1, AGT2, PLAT1,
MIR5658, AT4G39838, AT4G09985, AT4G39985, RABA4B, AT4G40011, AT4G40040, AT4G40042, LAC8, AT5G01050, AT5G01090, AT5G00735, AT5G00740, AT5G01200, AT5G00745, LAX1, AT5G01260, AT5G01300, mSFC1, CAX4, AT5G01542, LECRKA4.3, AT5G01570, FER1, AT5G01732,
AT5G01740, CIPK15, AT5G01880, AT5G01881, AT5G01950, AT5G01960, AT5G01990, AT5G02000, AT5G02090, UNE18, Fes1C, AT5G02170, PCS1, AT5G02220, AT5G02350, AT5G02360, AT5G02370, PLL2, AT5G00850, HSC70-1, AT5G02540, AT5G02640, AT5G02720, AT5G02730, AT5G02740,
MOS11, PRR7, AT5G02815, RHL2, AT5G00880, AT5G02830, LCL1, AT5G02960, AT5G02970, IMPA-9, LPPgamma, AT5G00905, CPUORF47, UBQ3, AT5G03250, EIN2, AT5G03330, AT5G03350, AT5G03355, ATB' ALPHA, RAB8C, ATMDAR2, AT5G00935, KDTA, AT5G04020,
AT5G04030, SDP1, ACA3, PKS4, SYTC, BTR1L, AT5G04440, AT5G04460, AT5G04550, DME, AT5G04830, CPK1, NAS1, AT5G05250, AT5G05300, AT5G05330, AT5G05400, DREB2A, AT5G05530, SDN2, AT5G05598, AT5G05600, AT5G05653, AT5G05657, ASA1,
GPAT7, AT5G06280, 2-Cys Prx B, AT5G06400, NF-YA10, AT5G06570, UBP12, AT5G06740, PGIP1, ST2A, AT5G07020, WRKY26, XBAT33, AT5G01385, ML4, BON2, AT5G07315, APC3, AT5G07340, RBOHA, AT5G07400, GDH2, AT5G07620, AT5G07740, AT5G07760,
AT5G07770, GUS2, AT5G07870, BIM1, AT5G08139, scpl35, AGAL2, AT5G08580, SNRK2.1, AT5G08650, AT5G08660, ATAF2, PI-4KBETA2, U2.5, MTHSC70-2, AT5G09620, MGT7, AT5G09890, AT5G09975, AT5G09976, TGA4, AT5G01655, MIPS3, AT5G10210, ANNAT7,
AT5G10235, AGP4, GRF6, AT5G10530, AT5G01815, AT5G10700, AT5G10710, AT5G01825, AT5G10730, AT5G10750, KNAT4, U6.11p, AT5G01865, GLR2.5, HY5, AT5G01875, AT5G11416, ASP3, GulLO3, AT5G11550, AT5G11650, NADP-ME2, AT5G11700, AT5G11710, NDL2,
LOG8, AT5G12440, NF-YA1, AT5G12930, AT5G12980, AT5G01995, AT5G02015, SFC, AT5G13310, SULTR4;1, SMT1, TBP1, AT5G02105, AT5G02115, FZR3, AT5G13845, NACA3, AT5G13920, TT4, AT5G14080, AT5G14110, AT5G14120, MPL1, IMD1, AT5G14210,
AT5G14330, RGLG2, DRM2, AT5G14710, AT5G14730, AO, TDP1, AT5G15175, AT5G15180, AT5G15190, AT5G15340, ENODL17, DND1, AT5G15500, AT5G15510, AT5G15581, SP1L4, AT5G15700, AT5G15710, PCME, AT5G15950, KIN1, KIN2, AT5G16010, AT5G02495,
AT5G16120, SYN4, AT5G02595, SYP21, BPA1, CSLD2, AT5G16920, AT5G02685, NAC086, AT5G17270, RVE1, AT5G17305, AT5G17460, RGL3, AT5G17500, AT5G17760, AT5G02775, AT5G02785, AT5G18005, NCBP, APRL7, AT5G18130, AT5G18150, GDH1, AT5G18190,
AT5G18200, AT5G18404, AT5G18407, AT5G18460, CHR17, AT5G18630, BMY3, TLP11, SPL7, AT5G02945, AT5G02975, AT5G19110, AT5G19120, AT5G19190, AT5G19300, CLT1, AT5G19390, CDPK19, NUDT20, AT5G19875, AT5G19930, AT5G19940, AT5G20045, HBP5, SPX1,
AT5G03155, XIK, AT5G20500, GER3, AT5G20950, AT5G03295, AT5G21080, AT5G21090, CAF1b, AT5G22315, AT5G22550, FTRA1, AT5G23460, AT5G23470, AT5G23510, CXE18, AT5G23535, AT5G03635, AT5G23680, AT5G23690, RUP2, AT5G23760, AT5G23820, AT5G23830, AT5G23850,
SLAH3, AT5G24070, AT5G24130, MEB2, SS1, AT5G24320, AT5G03755, TIP, AT5G24710, AT5G24735, AT5G24760, AT5G24810, AT5G24820, AT5G24870, AT5G24879, AT5G24880, COL4, AT5G25280, AT5G03985, U4.5, AT5G25770, tny, AT5G04125, GATA12, IAA28,
AT5G26200, AT5G04225, AT5G26280, AT5G26290, MSS1, AT5G26731, AT5G04345, TPR3, SFP1, CNI1, HTA7, AT5G04435, AT5G27730, AT5G27930, CYSD2, AT5G28040, AN3, AT5G35525, AT5G35870, AT5G35940, AT5G36160, PP2C74, ACS, RVE2, AT5G37740,
AT5G37790, AT5G38100, AT5G38210, RBCS2B, GRF3, AT5G38710, AT5G39000, AT5G39080, CRR7, AT5G05895, AT5G39560, AT5G39570, NAC6, AT5G39770, AT5G39785, AT5G06035, SIP1, AT5G40450, AT5G40590, AT5G40640, UPM1, AT5G06085, AT5G41071, AT5G41110, BEL1,
AT5G41460, AT5G41470, BTI3, AT5G06185, AT5G41730, AT5G41740, AT5G41780, AT5G06205, CIP1, RGTA2, AT5G42050, AT5G42290, CML37, AT5G42440, CYP71A16, BKI1, DFR, IPK1, U2AF35B, AT5G42825, AT5G42840, COR27, AT5G42930, UBC18, RD21B,
AT5G43100, ZF3, AT5G43190, AT5G43260, SPL2, AT5G43310, ckl8, c-NAD-MDH2, AT5G43450, AT5G43455, AT5G43460, AT5G43570, AT5G43620, AT5G43745, PnsB5, APS4, MYA2, AT5G44020, AT5G44060, AT5G44063, PHT4;6, AT5G44375, AT5G44410, CHR4, PP2-A8,
MIR168b, CYP707A3, AT5G45410, AT5G45480, AT5G45490, CIPK20, AT5G45840, AT5G46085, AT5G46090, U6.29, WRKY8, KCO2, SSP4, AGD9, AT5G46910, LON2, LIL3:2, BI1, AT5G47180, AT5G47190, RAB1A, ERF2, AT5G06965, NUDT8, AT5G47250,
AT5G47260, AT5G07005, AT5G47380, AT5G47400, TDT, mtACP3, AT5G07015, NF-YB2, NUDT2, AT5G47660, AT5G47740, GAUT4, AT5G47980, MIR5665, TGG3, sks3, AT5G48465, AT5G48470, AT5G48640, AT5G48650, AT5G49280, AT5G49430, AT5G49435, bZIP1, AT5G49690,
AT5G49700, FRO7, AT5G49850, CLC-C, AT5G49900, cpHsc70-2, AT5G50360, AT5G50361, AT5G50450, AT5G50900, CLPC1, RHD2, AT5G51160, AT5G51260, SWI1, AT5G51340, AT5G51670, AT5G51780, AT5G51840, AT5G07855, BAG1, AT5G07865, MIR4245, AT5G52070, RUP1,
AT5G52410, SCL8, AT5G52550, USP, MAKR6, AT5G53020, AT5G53110, SPDS3, AT5G53140, AT5G07955, AT5G53220, CRF3, AT5G53440, ORG1, GLT1, YSL3, MLO11, AT5G53780, AT5G08035, AT5G08045, PSKR2, AT5G08065, AT5G53990, AT5G54020, MAMI,
AT5G54145, MYB49, ATM2, CcdA, AT5G08175, AT5G54300, AGD5, HL, G18F, SGP1, AT5G54940, AT5G54950, VTC5, AT5G55530, FLA1, AT5G55830, MIR156h, AT5G55840, AT5G55860, AT5G56160, ARP8, AT5G56190, AT5G56240, AT5G56260, ATCRT1,
Cpn60beta3, ckl12, AT5G57040, AT5G57080, EIR1, AT5G57345, VIN3, AT5G57510, AT5G57610, AT5G08725, CIPK21, XBAT32, AT5G57790, AT5G08815, TIL, ROS3, PHOT2, AT5G08830, NET4A, AT5G58375, EXO70B1, CHX25, EOL2, AT5G58610, PLC1,
AT5G58720, AT5G59020, AT5G59055, AT5G59060, AT5G59070, HAI1, AT5G59395, AT5G59400, AT5G59490, AT5G59500, RDUF2, BOA, AT5G59732, AT5G08940, ADF3, AT5G59900, HTB4, AT5G08945, AT5G59960, RIP5, TET4, SEN2, AT5G60240, AT5G60250, SIZ1,
AT5G60460, AT5G60590, AT5G08970, BASL, AT5G61330, TOC1, RPE, ACHT5, AT5G61450, U2.7, AT5G61510, AT5G61590, CNX1, AT5G61820, AT5G61830, BON1, AT5G61970, AT5G09035, SLK2, BAG2, AT5G62130, MIR399c, CDF1, EB1B, SRO5,
ALDH12A1, UBC3, TUB2, TUB3, AT5G09090, AT5G62900, AT5G09125, AT5G09130, EMB2759, BT1, AT5G63190, NPX1, AT5G63340, emb2746, AT5G63490, AT5G63500, GAMMA CAL1, AT5G63640, PDF2.5, ARI15, DGK2, NAC102, MUM2, AT5G63940, RGLG3,
SAL1, AT5G64120, AT5G64130, AT5G64170, AT5G64180, AT5G64395, AT5G64400, AT5G09255, ABR1, WRKY51, ABCF5, AT5G64850, PROPEP3, AT5G64910, AT5G65100, ACX2, AT5G65120, TPPJ, SDH2-3, AT5G09335, AT5G65380, AT5G65440, AT5G65520, AT5G09415, WAVH2,
AT5G09455, AT5G09465, MYB68, RLP57, CHY1, AT5G65950, AT5G66050, AT5G09565, AT5G66052, AT5G66053, AT5G66070, NAC105, AT5G66567, AT5G66568, PSBO1, AT5G66607, DAR7, AT5G09645, DAR6, AT5G66800, AT5G09775, AT5G66820, AT5G66860, AT5G66900, AT5G66910,
AT5G66985, ABA1, HEC1, AT5G67130, AT5G67140, AT5G09825, AT5G09845, AT5G67220, IRX14-L, SKIP2, RLK, AT5G09855, MYBR1, CGLD27, AT5G09895, AT5G67390, AT5G67410, ZF1, AT5G67550, ARLA1D

Transcription factor: PIF4 (phytochrome interacting factor 4)
